Set: MP_ABNORMAL_CAPILLARY_MORPHOLOGY
Species: Mus musculus
Database: MSigDB 2026.2.Mm, Mammalian Phenotype Ontology
Description: any structural anomaly of the small branching blood vessels that form a network between the arterioles and venules, where the exchange of water, oxygen, carbon dioxide, and other nutrient and waste chemical substances occurs between the blood and the surrounding tissues
Exact source: MP:0003658

Members (93):
Actn4 Adtrp Amot Angptl4 Ankrd17 Apela Apln Apoe Arhgdia Asb4 Bcam Bcas3 Bcl2 Bdkrb2 C1galt1 C3 Cbfb Ccl2 Ccr2 Cd151 Cd36 Cd46 Cdc42ep1 Cdk13 Cdsn
Cfh Clic5 Clu Col15a1 Col4a1 Col4a3 Col4a5 Crim1 Dll1 Dll4 Efemp1 Emcn Eng Fas Fbln1 Foxc2 Foxm1 Fras1 Gdnf Hsd17b7 Il6 Ins2 Itga3 Itgb8 Jmjd8
Lama4 Lama5 Ldlr Lif Lmx1b Lpl Magi2 Mark2 Mb Meis1 Mgp Mocos Mpv17 Myo1e Nfe2l2 Nid1 Nos3 Notch2 Nphs2 P4ha1 Pdgfb Pdgfrb Pja2 Pkhd1 Plvap
Plxnd1 Ppargc1a Prokr1 Psen1 Ptger4 Ptgs2 Rrm2b Snx13 Stox1 Tab1 Tcf21 Traf3ip2 Unc5b Vegfa Vezf1 Wasf2 Wt1 Zmiz1
